HNF1A (Homo sapiens): relations recorded in MSigDB transcription factor motif sets

HNF1A controls expression of A1CF; AAMDC; ABCD1; ABCD2; ABHD2; ABL1; ABR; ACIN1; ACSL4; ACSL5; ACTR1A; ACVR1B; ACVR2A; ADAM11; ADAM12; ADAM19; ADCY8; ADD3; ADGRB2; ADGRL2; ADNP; ADRA2C; AFF3; AFM; AFP.
HNF1A controls expression of AGO1; AGR3; AGT; AGTR2; AHCYL1; AHNAK; AIF1L; ALB; ALG10; ALKBH5; ALX1; AMMECR1; AMPD3; ANGPTL1; ANGPTL3; ANK3; ANKRD28; ANKS1B; ANPEP; ANXA13; AOC2; AP4B1; APAF1; APCS; APOM.
HNF1A controls expression of APP; AQP4; AQP9 [PMID 25953102]; ARF6; ARFGEF1; ARHGAP12; ARHGAP20; ARHGAP24; ARHGAP26; ARHGAP5; ARID1A; ARIH1; ARK2N; ARL3; ARL4C; ARMC12; ARMH3; ARNT; ARPP21; ARRDC3; ART5; ARX; ASAP2; ASB13; ASB4.
HNF1A controls expression of ASCL4; ASPA; ATAD5; ATL2; ATM; ATP11AUN; ATP2B3; ATP6V0A4; ATXN7L2; AXIN2; B3GNT5; BACE2; BAHD1; BAIAP2L2; BARHL2; BASP1; BAZ1A; BCAM; BCAR3; BCAS3; BCL11A; BCL11B; BCL7C; BCL9; BDNF.
HNF1A controls expression of BEND6; BHLHE41; BIN3-IT1; BLCAP; BMI1; BMP10; BMP7; BPHL; BPIFA1; BSCL2; BSND; BTBD10; BTBD3; BTG4; BUB3; C12orf50; C1orf116; C5; C8A; CA14; CA5A; CACNA2D1; CACNB2; CALD1; CAP1.
HNF1A controls expression of CASKIN2; CAST; CASZ1; CBFA2T2; CBLIF; CCDC50; CCDC85B; CCL20; CCL25; CCM2L; CCND2; CCNL2; CD160; CD247; CD68; CDAN1; CDC14A; CDC42EP3; CDH16; CDH17; CDH20; CDK1; CDK2; CDK5R1; CDK6.
HNF1A controls expression of CDKL5; CDKN1A; CDKN2C; CDX1; CDYL; CELF4; CENPF; CEP350; CEPT1; CERS1; CES5A; CFHR5; CFI; CGN; CHCHD7; CHD2; CHMP2A; CHN2; CHRD; CHRNA9; CILP2; CITED2; CKM; CLASP1; CLC.
HNF1A controls expression of CLCNKA; CLDN10; CLDN19; CLDN4; CLEC18C; CLIP3; CLK4; CLOCK; CLPX; CLRN1; CLTRN; CLUH; CMTM4; CNGB3; CNKSR2; CNOT7; CNR2; CNTD1; CNTF; CNTLN; COA3; COL11A1; COL13A1; COL15A1; COL16A1.
HNF1A controls expression of COL18A1; COL4A5; COL4A6; COL9A1; COLCA1; CORO1C; CPEB4; CPN1; CPNE1; CPZ; CRB3; CREB5; CREM; CRIP2; CRTC2; CRYBG2; CS; CSF3; CSNK1A1L; CSRP3; CTAGE4; CTCF; CTNND1; CTTNBP2NL; CUBN.
HNF1A controls expression of CUEDC1; CUTA; CXCL3; CYB561D1; CYFIP2; CYP26A1; CYP2E1; DAAM1; DAB2; DACH1; DBF4; DCHS1; DCLK2; DCLRE1B; DCUN1D1; DCX; DDR2; DDX17; DDX5; DEXI; DGAT2; DGKA; DHCR24; DHX40; DHX9.
HNF1A controls expression of DKK1; DLG1; DLG2; DLX1; DMD; DMXL1; DNAI4; DOCK3; DPH5; DPM3; DPYD; DPYSL3; DPYSL4; DQX1; DRAM2; DSG3; DSG4; DTL; DUSP10; DUSP8; DYRK3; DZIP1L; E2F3; E2F6; EBF2.
HNF1A controls expression of EDA; EDC4; EDEM3; EDN1; EDN3; EEF1A2; EEPD1; EFEMP1; EFNA1; EFNA4; EFNA5; EGR1; EIF4A2; EIF4EBP2; EIF4G2; ELAVL2; ELAVL4; ELF4; ELF5; ELK3; ELOVL1; EML4; EMX2; ENTPD7; EPC2.
HNF1A controls expression of EPHA2; EPHA3; EPHA7; EPHB3; EPN1; EREG; ERG; ERRFI1; ERVFC1-1; ESD; ESRRG; ETV6; EVA1A; EYA2; EYA3; F13A1; F13B; F2; F2RL1; FAM110D; FAM117B; FAM13C; FAM20C; FBXW4; FERRY3.
HNF1A controls expression of FEZF2; FGA; FGB; FGF10; FGF13; FGF16; FGF17; FGF19; FGF7; FGF9; FGFBP3; FGFR4; FGGY; FIP1L1; FLI1; FLRT1; FNBP1L; FOS; FOXA1; FOXA2; FOXD3; FOXF2; FOXG1; FOXN3; FOXP2.
HNF1A controls expression of FRA10AC1; FRMD5; FRMD6; FRMPD1; FST; FXYD2; FXYD5; FYCO1; FZD1; G6PC1 [PMID 9369482]; GAB2; GADD45A; GAN; GANC; GAP43; GAREM1; GAS2; GATA6; GBF1; GC; GCA; GDF1; GEN1; GFRA1; GGA1.
HNF1A controls expression of GGCX; GJB1; GLRA2; GLTP; GLUD1; GMCL2; GMNN; GMPPB; GNG3; GOLPH3L; GOLT1A; GPC4; GPR87; GPX1; GRB7; GRIA3; GRIK1; GRK2; GRK5; GSE1; GUCA2A; GUCA2B; GUCY2F; HABP2; HAO1.
HNF1A controls expression of HAVCR1; HCFC1R1; HCN1; HECTD1; HENMT1; HEPACAM; HESX1; HEXIM1; HEXIM2; HGFAC; HIF1A; HIVEP1; HMCN1; HMGCS1; HMGN5; HNF1B; HNF4A [PMID 11717395, 12235114]; HNRNPL; HNRNPR; HNRNPUL1; HOATZ; HOXA10; HOXA11; HOXA3; HOXA4.
HNF1A controls expression of HOXB3; HOXB4; HOXB7; HOXB8; HOXB9; HOXC10; HOXC11; HOXC4; HOXC6; HOXD10; HOXD12; HOXD3; HOXD4; HOXD9; HPN; HR; HRK; HS6ST1; HS6ST3; HSD11B1; HTN1; HTR7; IGDCC3; IGF1R; IGFBP1.
HNF1A controls expression of IKBIP; IL10; IL12B; IL19; IL20; INA; INSM1; IQGAP3; IRAG1; IRS4; IRX6; ISL1; ITPKC; IVNS1ABP; JADE1; JARID2; JPH1; JPT2; JUND; KALRN; KATNAL1; KBTBD12; KBTBD4; KCND2; KCNH6.
HNF1A controls expression of KCNH8; KCNJ1; KCNJ13; KCNK12; KCNK18; KCNQ1DN; KCTD4; KDM6A; KHDRBS1; KIAA1549L; KIF12; KIF3C; KIF5A; KITLG; KLF14; KLF3; KLF3-AS1; KLF9; KLHDC7A; KLHDC8A; KLHL5; KLHL7; KLK13; KLK8; KMT2A.
HNF1A controls expression of KMT2E; KMT5C; KRT25; KRT26; KRT32; KTN1; LANCL3; LCOR; LCT; LEAP2; LECT2; LEMD1; LGALS2; LHX4; LHX5; LHX9; LIFR; LIN28A; LINC00173; LINC00670; LINC01138; LINC03122; LINC03124; LIPC; LMNTD2.
HNF1A controls expression of LMO1; LMO3; LMO4; LPAL2; LPCAT3; LPP; LRAT; LRGUK; LRMDA; LRP8; LRRC19; LRRFIP2; LRRN1; LRRTM3; LRRTM4; LTA; LUC7L3; LYSMD1; LYSMD2; MAB21L2; MAFB; MAP2K5; MAP2K6; MAP3K11; MARCKS.
HNF1A controls expression of MARCKSL1; MARK2; MBNL1; MBNL2; MCF2L; MCPH1; MCTP1; MED12L; MED13; MEF2A; MEIS2; MEX3B; MFN2; MFSD14A; MGAM; MGAT4C; MIA2; MIDEAS; MIER1; MINDY1; MINK1; MIOX; MIR9-1HG; MITF; MLLT6.
HNF1A controls expression of MMP11; MMP21; MMP27; MNAT1; MORC3; MOV10; MPPED2; MPRIP; MPZ; MPZL1; MRGPRF; MRPL28; MRPL43; MSH5; MSMB; MST1; MSX2; MTIF2; MTMR11; MTSS1; MTTP; MUC15; MXI1; MYCL; MYH4.
HNF1A controls expression of MYL2; MYL6B; MYO18A; MYOF; MYRF; NAALADL2; NAB2; NAP1L5; NAPSA; NARF; NARS2; NAV1; NAV2; NCAM1; NCDN; NCOA5; NCOR1; NDC1; NDST2; NDUFC2; NDUFS3; NECTIN1; NECTIN4; NEK10; NEK7.
HNF1A controls expression of NEO1; NEUROD4; NEUROG3; NEXN; NFATC4; NFE2L2; NFIX; NFYA; NHLH2; NIPAL3; NKD1; NKX2-2; NLGN1; NLGN2; NOG; NOL4L; NPAS2; NPAT; NPPA; NPPC; NR1H4; NR2F1; NR5A2; NR6A1; NRCAM.
HNF1A controls expression of NRF1; NRK; NRP1; NRP2; NRXN3; NSL1; NSMCE3; NTF3; OARD1; OAZ2; OAZ3; ODF2; OLFM4; OPRM1; OR10A5; OR2W1; OTX2; OVCH2; OVOL1; OVOL2; P2RX5; PABIR1; PABPC1; PABPC3; PABPC4.
HNF1A controls expression of PACSIN3; PAK1; PAK4; PAMR1; PANK1; PANK3; PAQR9; PARP8; PAX2; PAX3; PAX6; PBX2; PCBP1; PCBP4; PCDH10; PCDH8; PCDH9; PCF11; PCGF5; PCNX2; PDC; PDE4D; PDGFRA; PDLIM1; PDLIM5.
HNF1A controls expression of PDPN; PDZK1IP1; PDZRN4; PER1; PGAM2; PGAP2; PHC1; PHF13; PHF21A; PHLDB1; PHOX2B; PHTF1; PI4KB; PIK3CD; PIK3R1; PIM1; PIM2; PIP4K2B; PITX2; PKHD1; PKLR [PMID 11575290]; PKP3; PLA1A; PLA2G4A; PLAG1.
HNF1A controls expression of PLCD3; PLEC; PLG; PLK1; PLPP1; PLS1; PLS3; PLSCR3; PNMA1; POLA2; POLD1; POLR2A; POU2F1; POU3F2; POU3F3; PPARG; PPARGC1A; PPFIBP1; PPP1CB; PPP1R2B; PPP1R3A; PPP2R2B; PPP2R5C; PPP2R5D; PRDM1.
HNF1A controls expression of PRDM12; PRDM13; PRDM2; PRDX2; PREX2; PRICKLE1; PRKD2; PRMT3; PRMT8; PROC; PRODH2; PROX1; PRPF40B; PRRC2C; PRRX1; PRUNE1; PTBP1; PTCH2; PTCHD1; PTGFRN; PTGR3; PTGS2; PTH1R; PTP4A1; PTPN7.
HNF1A controls expression of PTPRJ; PURA; PYM1; R3HDM1; RAB30; RAB3IP; RABGAP1L; RAD51AP1; RALGPS2; RANGAP1; RARB; RASA2; RASAL2; RASGRF2; RASSF7; RBBP8NL; RBFOX1; RBM46; RBM47; RBMS1; RBMS2; RBMX; RBP4; RCN1; RCOR2.
HNF1A controls expression of REM2; RERE; RET; RGL1; RGS3; RHOD; RIMKLA; RLIM; RNASE4; RNF11; RNF111; RNF186; RNF19B; RNF44; RO60; ROBO3; ROBO4; RORA; RORB; RPA2; RPL23A; RPL35A; RPP21; RREB1; RRM1.
HNF1A controls expression of RSF1; RTL9; RTN4; RUNX1; RUNX3; RXFP2; S100A3; SALL3; SAMD11; SARM1; SAT1; SATB1; SATB2; SCAMP3; SCGN; SCN2A; SCNM1; SCRT2; SCUBE2; SDC1; SDHC; SEMA3A; SEMA4C; SEMA4G; SEMA7A.
HNF1A controls expression of SEPHS1; SERPINA10; SERPINA4; SERPINA6; SERPINA7; SERPINC1; SERPING1; SERTAD4; SESN3; SETD2; SEZ6; SFRP4; SFXN2; SGIP1; SGK2; SH2D4B; SH3BGRL; SH3BP5; SHC3; SI; SIDT2; SIK3; SIPA1; SIX1; SIX4.
HNF1A controls expression of SKAP1; SKIDA1; SLC10A2; SLC12A2; SLC13A2; SLC16A9; SLC17A2; SLC17A4; SLC17A6; SLC18A2; SLC1A1; SLC22A8; SLC23A1; SLC25A12; SLC25A28; SLC25A40; SLC26A1; SLC26A3; SLC26A9; SLC30A3; SLC37A4; SLC39A14; SLC39A5; SLC3A1; SLC43A3.
HNF1A controls expression of SLC44A3; SLC44A4; SLC4A4; SLC5A1; SLC5A12; SLC5A2; SLC5A4; SLC5A7; SLC6A5; SLC6A9; SLC7A13; SLC7A8; SLC7A9; SLC9A6; SLCO1B1; SLCO5A1; SMARCC1; SMG7; SMYD2; SNX17; SOAT2; SORBS1; SORCS1; SOST; SOSTDC1.
HNF1A controls expression of SOX11; SOX14; SOX18; SOX3; SOX5; SOX6; SP1; SP4; SP8; SPAG9; SPATS2; SPINK1; SPOCK2; SPRY4; SPTSSB; SREK1; SRGAP2; SRSF6; SRSF7; SSH2; SSH3; ST6GALNAC5; STAG2; STARD7; STAT5B.
HNF1A controls expression of STC1; STEAP1; STIMATE; STX5; SUCNR1; SULF2; SULT2A1; SUOX; SUPT16H; SWT1; SYNCRIP; SYNE4; SYT11; SYT13; SYTL1; TACSTD2; TAL1; TAOK1; TARS2; TBL1X; TBR1; TBX2; TBX3; TBXAS1; TBXT.
HNF1A controls expression of TCEA3; TCEANC2; TCERG1L; TCF12; TCF4; TCF7; TCF7L2; TDRD10; TEF; TENM1; TET2; TFCP2; TFDP2; TFEC; TGFB3; TGIF1; TGIF2; THAP11; THAP12; THOC5; THOC6; THRA; THSD1; TIAL1; TIMM10.
HNF1A controls expression of TINAG; TLE3; TLE4; TLK1; TLL2; TLNRD1; TM4SF20; TM4SF4; TMCC2; TMED6; TMEM126B; TMEM150A; TMEM158; TMEM187; TMEM37; TMEM40; TMEM51; TMEM51-AS1; TMEM59; TMEM9; TMIE; TMPRSS15; TMSB4XP1; TMUB2; TNFRSF19.
HNF1A controls expression of TNNC1; TNS1; TNXB; TOB1; TOP3B; TPP2; TRAF4; TRDN; TRIB1; TRIM33; TRMT1L; TRPM1; TRPS1; TSC22D2; TSC22D4; TSEN54; TSG101; TSHZ2; TSKU; TSPAN2; TSPAN5; TTC9C; TTLL6; TTR; TUBA1A.
HNF1A controls expression of TUBA8; TUBB4A; TULP4; TWNK; TYRO3; UAP1; UBALD2; UBAP2L; UBE2D1; UBE2U; UBE2Z; UBE3A; UBE4B; UBR1; UBXN10; UCHL5; UCP2; UGT1A1 [PMID 23401472]; UGT1A4; UGT1A6; UGT2A3; UHRF1; UQCRFS1; USP2; USP3.
HNF1A controls expression of UXT; VAX1; VCPKMT; VIS1; VPS37A; VSIG1; VWA2; VWA7; WAC; WBP1L; WBP4; WDR53; WEE1; WNK1; WNT3; WNT6; WNT8B; WNT9A; YARS1; YES1; ZBTB18; ZBTB20; ZBTB4; ZBTB40; ZBTB41.
HNF1A controls expression of ZBTB45; ZC3H11A; ZCCHC14; ZEB2; ZER1; ZFAND5; ZFHX3; ZFHX4; ZFP36L1; ZFPM2; ZFYVE9; ZIC2; ZIC4; ZMAT4; ZMYM2; ZMYND8; ZNF143; ZNF148; ZNF184; ZNF22; ZNF22-AS1; ZNF362; ZNF367; ZNF488; ZNF532.
HNF1A controls expression of ZNF541; ZNF646; ZNF654; ZNF668; ZNF703; ZNF775; ZPBP2.
HNF1A has its expression controlled by CRX; CUX1; FOXD1; FOXF2; FOXO1; FOXO4; GATA1; GFI1; HMGA1; HNF4A [PMID 32687838]; HOXA4; JUN; LEF1; LMO2; MAFG; MAZ; MYB; NF1; NFE2L1; NR2F2; PAX4; PDX1; POU2F1; PPARA; REST.
HNF1A has its expression controlled by SREBF1; SRY; TBP; TLX2; VSX1; ZEB1.